RPL27 (Homo sapiens): relations recorded in curated interaction databases

RPL27 interacts with AAR2 (BioGRID) [PMID 28515276]; ABT1 (BioGRID) [PMID 33961781]; ACE2 (BioGRID) [PMID 36057605]; ADARB1 (BioGRID) [PMID 33961781]; AGO2 (IntAct) [PMID 17932509]; AGO4 (IntAct/BioGRID) [PMID 19167051]; AGR2 (BioGRID) [PMID 30575818]; ANLN (BioGRID) [PMID 31586073]; API5 (BioGRID) [PMID 27684187]; ARIH2 (BioGRID) [PMID 31253590]; ARNT (BioGRID) [PMID 27684187]; ARPC1B (BioGRID) [PMID 36380368]; ATG13 (BioGRID) [PMID 35271311]; ATG16L1 (BioGRID) [PMID 30196744]; ATG4B (BioGRID) [PMID 35271311]; AURKA (BioGRID) [PMID 23443559]; AURKB (BioGRID) [PMID 31586073]; BAG1 (BioGRID) [PMID 34428256]; BAP1 (BioGRID) [PMID 35446349]; BCAR1 (IntAct) [PMID 28007913]; BCLAF1 (BioGRID) [PMID 35831314]; BIRC3 (BioGRID) [PMID 30948266]; BMI1 (IntAct) [PMID 34316702]; BMP4 (BioGRID) [PMID 27684187]; BRCA1 (BioGRID) [PMID 26831064].
RPL27 interacts with BRD4 (BioGRID) [PMID 31239290]; BRIX1 (BioGRID) [PMID 26344197]; BTF3 (BioGRID) [PMID 33644029]; CAND1 (IntAct/BioGRID) [PMID 21145461]; CAPRIN1 (BioGRID) [PMID 35271311]; CAPZB (BioGRID) [PMID 35271311]; CCAT1 (BioGRID) [PMID 34431227]; CCDC12 (BioGRID) [PMID 35831314]; CD81 (BioGRID) [PMID 23463506]; CDC42 (IntAct) [PMID 26496610]; CDK11B (BioGRID) [PMID 35831314]; CDK2 (BioGRID) [PMID 21319273]; CDK7 (BioGRID) [PMID 36042349]; CEP135 (IntAct) [PMID 35709258]; CEP250 (BioGRID) [PMID 23443559]; CEP63 (IntAct) [PMID 35709258]; CFTR (IntAct) [PMID 29924966, 36012204]; CHD3 (BioGRID) [PMID 28977666]; CHD4 (BioGRID) [PMID 28977666]; CHMP4B (BioGRID) [PMID 31586073]; CHMP4C (BioGRID) [PMID 31586073]; CHUK (IntAct/BioGRID) [PMID 21988832]; CIC (BioGRID) [PMID 29844126]; CIT (BioGRID) [PMID 31586073]; CLUH (BioGRID) [PMID 35012549].
RPL27 interacts with CMTR1 (BioGRID) [PMID 30320910]; CNBP (IntAct/BioGRID) [PMID 28514442, 33961781]; COPS5 (IntAct/BioGRID) [PMID 21145461]; COQ2 (IntAct/BioGRID) [PMID 29128334]; COX15 (IntAct/BioGRID) [PMID 29128334]; CRBN (BioGRID) [PMID 26990986]; CSNK1A1 (BioGRID) [PMID 27684187]; CSNK2A1 (BioGRID) [PMID 35271311]; CSNK2A2 (BioGRID) [PMID 35271311]; CTBP1 (IntAct) [PMID 31041561]; CTCF (BioGRID) [PMID 30459231, 35271311]; CTR9 (BioGRID) [PMID 35831314]; CUL1 (IntAct/BioGRID) [PMID 21145461]; CUL2 (IntAct/BioGRID) [PMID 21145461]; CUL3 (IntAct/BioGRID) [PMID 21145461, 35563538]; CUL4A (BioGRID) [PMID 32235678]; CUL4B (IntAct/BioGRID) [PMID 21145461]; CUL5 (IntAct/BioGRID) [PMID 21145461]; CYLD (BioGRID) [PMID 27591049]; DDRGK1 (BioGRID) [PMID 32807901]; DDX1 (BioGRID) [PMID 22863883]; DDX18 (BioGRID) [PMID 26344197]; DDX21 (BioGRID) [PMID 35271311]; DDX56 (BioGRID) [PMID 26344197]; DDX6 (BioGRID) [PMID 35271311].
RPL27 interacts with DHX9 (BioGRID) [PMID 22863883]; DICER1 (BioGRID) [PMID 35831314]; DLD (IntAct/BioGRID) [PMID 29128334]; DNAJC1 (BioGRID) [PMID 33957083]; DNAJC15 (BioGRID) [PMID 33957083]; DNAJC16 (BioGRID) [PMID 33957083]; DNAJC19 (BioGRID) [PMID 33957083]; DNAJC2 (BioGRID) [PMID 33957083, 35271311]; DNAJC25 (BioGRID) [PMID 33957083]; DNM1L (IntAct/BioGRID) [PMID 29128334]; DOT1L (BioGRID) [PMID 35850772]; DRG1 (BioGRID) [PMID 35271311]; DUX4 (BioGRID) [PMID 26816005]; E2F1 (IntAct) [PMID 34591642]; EBNA1BP2 (BioGRID) [PMID 26186194]; ECT2 (BioGRID) [PMID 31586073]; EFTUD2 (BioGRID) [PMID 28515276]; EIF2S3 (BioGRID) [PMID 35271311]; EIF3E (IntAct/BioGRID) [PMID 26496610]; EIF6 (BioGRID) [PMID 35831314]; EMC4 (BioGRID) [PMID 27342126]; EMC9 (BioGRID) [PMID 35271311]; ENY2 (BioGRID) [PMID 35271311]; EP300 (IntAct/BioGRID) [PMID 21988832]; ERAP2 (IntAct/BioGRID) [PMID 30021884].
RPL27 interacts with ESF1 (BioGRID) [PMID 35831314]; EVPL (BioGRID) [PMID 22939629]; EZH2 (BioGRID) [PMID 36517590]; FAM90A1 (IntAct) [PMID 35016035]; FANCD2 (BioGRID) [PMID 31180492]; FAU (IntAct) [PMID 25901680, 29143818]; FBP1 (BioGRID) [PMID 32041737]; FBXW7 (BioGRID) [PMID 33658012]; FGF11 (BioGRID) [PMID 28027390]; FLII (BioGRID) [PMID 22863883]; FOLR1 (BioGRID) [PMID 34185411]; FOXA1 (BioGRID) [PMID 30572598]; FUS (IntAct) [PMID 27460707]; FUT8 (BioGRID) [PMID 22939629]; FZR1 (BioGRID) [PMID 33306668]; G3BP1 (IntAct/BioGRID) [PMID 34901782, 35271311]; G3BP2 (IntAct/BioGRID) [PMID 34901782, 35271311]; GABARAP (IntAct) [PMID 20562859]; GABARAPL1 (IntAct) [PMID 20562859]; GABARAPL2 (IntAct) [PMID 20562859]; GAR1 (IntAct/BioGRID) [PMID 26496610]; GRB2 (IntAct) [PMID 12577067]; GRB7 (IntAct/BioGRID) [PMID 31980649]; GSPT1 (BioGRID) [PMID 35271311]; GTPBP4 (BioGRID) [PMID 26344197].
RPL27 interacts with H1-8 (BioGRID) [PMID 33961781]; H2AZ2 (BioGRID) [PMID 35831314]; H3C1 (BioGRID) [PMID 26527279]; H3C10 (BioGRID) [PMID 26527279]; H3C11 (BioGRID) [PMID 26527279]; H3C12 (BioGRID) [PMID 26527279]; H3C2 (BioGRID) [PMID 26527279]; H3C3 (BioGRID) [PMID 26527279]; H3C4 (BioGRID) [PMID 26527279]; H3C6 (BioGRID) [PMID 26527279]; H3C7 (BioGRID) [PMID 26527279]; H3C8 (BioGRID) [PMID 26527279]; H4C1 (BioGRID) [PMID 30804502]; H4C11 (BioGRID) [PMID 30804502]; H4C12 (BioGRID) [PMID 30804502]; H4C13 (BioGRID) [PMID 30804502]; H4C14 (BioGRID) [PMID 30804502]; H4C15 (BioGRID) [PMID 30804502]; H4C16 (BioGRID) [PMID 30804502]; H4C2 (BioGRID) [PMID 30804502]; H4C3 (BioGRID) [PMID 30804502]; H4C4 (BioGRID) [PMID 30804502]; H4C5 (BioGRID) [PMID 30804502]; H4C6 (BioGRID) [PMID 30804502]; H4C8 (BioGRID) [PMID 30804502].
RPL27 interacts with H4C9 (BioGRID) [PMID 30804502]; HDAC4 (BioGRID) [PMID 27684187]; HDAC6 (BioGRID) [PMID 35676659]; HEXIM1 (BioGRID) [PMID 29845934]; HIF1AN (IntAct/BioGRID) [PMID 26972000]; HMGB1 (IntAct/BioGRID) [PMID 29721183]; HMGB2 (BioGRID) [PMID 35271311]; HNF4A (BIND) [PMID 14988562]; HNRNPM (BioGRID) [PMID 22863883]; HNRNPU (IntAct/BioGRID) [PMID 26496610]; HSPA1A (BioGRID) [PMID 32687490]; HSPA1B (BioGRID) [PMID 32687490]; HSPA5 (BioGRID) [PMID 36042349]; HSPA7 (BioGRID) [PMID 32687490]; HTT (IntAct) [PMID 32814053]; HUWE1 (BioGRID) [PMID 25147182]; ICAM1 (BioGRID) [PMID 23463506]; IGSF8 (BioGRID) [PMID 23463506]; IK (BioGRID) [PMID 35831314]; IL17B (BioGRID) [PMID 33961781]; ILF3 (BioGRID) [PMID 22939629, 29395067, 35271311]; INO80B (BioGRID) [PMID 28561026]; INS (BioGRID) [PMID 32457219]; ITFG1 (BioGRID) [PMID 25437307]; JUN (IntAct) [PMID 25609649].
RPL27 interacts with KBTBD4 (BioGRID) [PMID 33417871]; KIF14 (BioGRID) [PMID 31586073]; KIF23 (BioGRID) [PMID 31586073]; KMT5A (IntAct/BioGRID) [PMID 24981860]; KNOP1 (IntAct/BioGRID) [PMID 28514442]; LARP7 (BioGRID) [PMID 26725010, 29845934]; LIN28A (BioGRID) [PMID 33961781]; LOXL2 (BioGRID) [PMID 31409639]; LRRC59 (BioGRID) [PMID 32788342]; LRRK2 (IntAct) [PMID 31046837]; LUC7L2 (BioGRID) [PMID 34907164]; MAGEB2 (BioGRID) [PMID 33961781]; MAP1B (BioGRID) [PMID 35777956]; MAP3K14 (IntAct/BioGRID) [PMID 14743216, 31980649]; MAPT (IntAct) [PMID 26269332, 35063084]; MATN2 (BioGRID) [PMID 27684187]; MATR3 (BioGRID) [PMID 29511296]; MAX (BIND) [PMID 12808131]; MCM2 (BioGRID) [PMID 25963833]; MECP2 (IntAct/BioGRID) [PMID 28514442, 33961781]; MEN1 (BioGRID) [PMID 35850772]; MEPCE (BioGRID) [PMID 29845934]; METAP2 (BioGRID) [PMID 35271311]; METTL14 (IntAct/BioGRID) [PMID 29507755]; MICALL2 (BioGRID) [PMID 36307841].
RPL27 interacts with MOSPD2 (IntAct) [PMID 29858488]; MOV10 (BioGRID) [PMID 35831314]; MRE11 (BioGRID) [PMID 22863883]; MRPS33 (BioGRID) [PMID 35831314]; MRTO4 (BioGRID) [PMID 26344197]; MSX2 (BioGRID) [PMID 35356984]; MTF1 (BioGRID) [PMID 28416769]; MYBBP1A (BioGRID) [PMID 33961781]; MYC (BIND/BioGRID) [PMID 12808131, 29467282, 35013218, 36424410]; MYCN (BioGRID) [PMID 35013218]; NCAPH (BioGRID) [PMID 35271311]; NCBP2 (IntAct) [PMID 32960270]; NCBP3 (IntAct/BioGRID) [PMID 26496610]; NCL (BioGRID) [PMID 27049334]; NDN (BioGRID) [PMID 32529326]; NDUFS1 (BioGRID) [PMID 22939629]; NEDD1 (IntAct/BioGRID) [PMID 26496610]; NEDD8 (IntAct) [PMID 18274552]; NEK4 (IntAct/BioGRID) [PMID 25798074]; NFX1 (BioGRID) [PMID 31059266]; NOC2L (BioGRID) [PMID 26344197]; NPM1 (IntAct/BioGRID) [PMID 26496610]; NPM3 (BioGRID) [PMID 33961781]; NR2C2 (BioGRID) [PMID 30463901]; NRP1 (IntAct/BioGRID) [PMID 21988832].
RPL27 interacts with NSA2 (BioGRID) [PMID 26344197]; NTHL1 (BioGRID) [PMID 35271311]; OPTN (BioGRID) [PMID 33545068]; PA2G4 (IntAct/BioGRID) [PMID 15064750, 33479117]; PABPC1 (BioGRID) [PMID 26344197]; PABPC4 (BioGRID) [PMID 26344197]; PAGE4 (BioGRID) [PMID 32698014]; PAK4 (IntAct) [PMID 29100370]; PAN2 (BioGRID) [PMID 23398456]; PARP1 (BioGRID) [PMID 35013556]; PCBP1 (BioGRID) [PMID 27684187]; PDZD8 (BioGRID) [PMID 35271311]; PES1 (BioGRID) [PMID 26344197]; PHB1 (BioGRID) [PMID 27025967]; PIAS1 (BioGRID) [PMID 34537242]; PIH1D1 (BioGRID) [PMID 28515276]; PINK1 (BioGRID) [PMID 31300519]; PLEKHA4 (BioGRID) [PMID 31091453]; POC5 (IntAct) [PMID 35709258]; PPIE (BioGRID) [PMID 27684187]; PPP1CC (IntAct/BioGRID) [PMID 20926688, 28330616, 30344098]; PPP6C (BioGRID) [PMID 27684187]; PRC1 (BioGRID) [PMID 31586073]; PRKAB2 (IntAct) [PMID 24625528]; PRKN (BioGRID) [PMID 32929329, 35256949].
RPL27 interacts with PRKRA (BioGRID) [PMID 33961781]; PRNP (BioGRID) [PMID 36543142]; PRPF8 (BioGRID) [PMID 28515276]; PSMB10 (BioGRID) [PMID 35271311]; PSMD9 (BioGRID) [PMID 34077860]; PSPC1 (BioGRID) [PMID 35271311]; PTEN (BioGRID) [PMID 26561776, 31685992]; PTPN6 (IntAct/BioGRID) [PMID 31980649]; PTTG1IP (BioGRID) [PMID 35831314]; PUM3 (IntAct/BioGRID) [PMID 28514442]; PXN (BIND) [PMID 15163412]; QARS1 (BioGRID) [PMID 22863883]; RAB5A (IntAct/BioGRID) [PMID 31980649]; RACK1 (IntAct/BioGRID) [PMID 25901680, 29143818, 35271311]; RARA (BioGRID) [PMID 26496610]; RB1CC1 (BioGRID) [PMID 34226595]; RBM39 (BioGRID) [PMID 28302793, 35271311]; RBM42 (BioGRID) [PMID 35271311]; RBM8A (BioGRID) [PMID 35271311]; RC3H1 (BioGRID) [PMID 30209976]; RC3H2 (BioGRID) [PMID 30209976]; RCHY1 (BioGRID) [PMID 34091597]; RECQL4 (BioGRID) [PMID 29229926]; RELA (IntAct) [PMID 14743216]; REPIN1 (BioGRID) [PMID 24981860].
RPL27 interacts with REST (BioGRID) [PMID 27976729]; RIN3 (IntAct/BioGRID) [PMID 32552912]; RNF113A (BioGRID) [PMID 35819319]; RNF2 (BioGRID) [PMID 24457600]; RNF31 (BioGRID) [PMID 27545878]; RNF4 (BioGRID) [PMID 29180619]; RNPS1 (BioGRID) [PMID 35831314]; RPL10 (IntAct/BioGRID) [PMID 26344197, 26496610, 33961781]; RPL10A (IntAct/BioGRID) [PMID 25901680, 26344197, 29143818, 35831314]; RPL10L (IntAct/BioGRID) [PMID 22939629, 25901680, 29143818, 33479117]; RPL11 (IntAct/BioGRID) [PMID 25901680, 26344197, 29143818, 33479117, 33961781, 35271311 and 1 more]; RPL12 (BioGRID) [PMID 22939629, 26344197, 35831314]; RPL13 (IntAct/BioGRID) [PMID 25901680, 26344197, 29143818, 33479117, 35831314]; RPL13A (IntAct/BioGRID) [PMID 25901680, 26344197, 29143818, 33479117]; RPL14 (IntAct/BioGRID) [PMID 22939629, 25901680, 26344197, 29143818, 33479117]; RPL15 (IntAct/BioGRID) [PMID 25901680, 26344197, 29143818, 33479117]; RPL17 (IntAct/BioGRID) [PMID 25901680, 29143818, 33479117, 35831314]; RPL18 (IntAct/BioGRID) [PMID 22939629, 25901680, 26344197, 29143818, 33479117]; RPL18A (IntAct/BioGRID) [PMID 25901680, 26344197, 29143818, 33479117]; RPL19 (IntAct/BioGRID) [PMID 22863883, 22939629, 25901680, 26344197, 29143818, 33479117 and 1 more]; RPL21 (IntAct/BioGRID) [PMID 25901680, 26344197, 29143818, 33479117]; RPL22 (IntAct/BioGRID) [PMID 25901680, 26344197, 29143818, 33479117, 35831314]; RPL23 (IntAct/BioGRID) [PMID 22939629, 25901680, 26344197, 29143818, 35831314]; RPL23A (IntAct/BioGRID) [PMID 25901680, 26344197, 29143818, 33479117, 35831314]; RPL24 (IntAct/BioGRID) [PMID 25901680, 26344197, 29143818, 30021884, 33479117, 35831314].
RPL27 interacts with RPL26 (IntAct/BioGRID) [PMID 25901680, 26344197, 29143818, 33479117]; RPL26L1 (BioGRID) [PMID 22863883, 26344197]; RPL27A (IntAct/BioGRID) [PMID 25901680, 26344197, 29143818, 33479117]; RPL28 (IntAct/BioGRID) [PMID 25901680, 28514442, 29143818, 33479117]; RPL29 (IntAct/BioGRID) [PMID 25901680, 29143818, 33479117, 35831314]; RPL3 (IntAct/BioGRID) [PMID 25901680, 26344197, 29143818, 33479117]; RPL30 (IntAct/BioGRID) [PMID 22939629, 25901680, 26344197, 28514442, 29143818, 33479117 and 2 more]; RPL31 (IntAct/BioGRID) [PMID 22939629, 25901680, 26344197, 29143818, 35831314]; RPL32 (IntAct/BioGRID) [PMID 25901680, 26344197, 29143818, 33479117]; RPL34 (IntAct/BioGRID) [PMID 25901680, 26344197, 29143818, 30021884, 33479117]; RPL35 (IntAct/BioGRID) [PMID 24981860, 25901680, 26344197, 29143818, 33479117]; RPL35A (IntAct/BioGRID) [PMID 25901680, 26344197, 29143818, 33479117]; RPL36 (IntAct/BioGRID) [PMID 24981860, 25901680, 26344197, 29143818, 33479117, 33961781]; RPL36A (IntAct) [PMID 25901680, 29143818, 33479117]; RPL36AL (BioGRID) [PMID 33961781]; RPL37 (IntAct/BioGRID) [PMID 22939629, 25901680, 29143818, 33479117]; RPL37A (IntAct/BioGRID) [PMID 25901680, 26344197, 28514442, 29143818, 33479117]; RPL38 (IntAct/BioGRID) [PMID 25901680, 26344197, 29143818, 33479117, 35831314]; RPL39 (IntAct) [PMID 25901680, 29143818, 33479117]; RPL3L (BioGRID) [PMID 26344197]; RPL4 (IntAct/BioGRID) [PMID 22939629, 25901680, 26344197, 29143818, 33479117, 33961781 and 2 more]; RPL41 (IntAct) [PMID 25901680, 29143818]; RPL5 (IntAct/BioGRID) [PMID 25901680, 26344197, 29143818, 33479117, 35271311, 35831314]; RPL6 (IntAct/BioGRID) [PMID 22939629, 25901680, 26344197, 29143818, 33479117, 35831314]; RPL7 (IntAct/BioGRID) [PMID 25901680, 26344197, 29143818, 33479117].
RPL27 interacts with RPL7A (IntAct/BioGRID) [PMID 24981860, 25901680, 26344197, 29143818, 33479117, 33961781 and 1 more]; RPL8 (IntAct/BioGRID) [PMID 25901680, 26344197, 29143818, 33479117]; RPL9 (IntAct/BioGRID) [PMID 22939629, 25901680, 26344197, 29143818, 33479117]; RPL9P7 (IntAct/BioGRID) [PMID 22939629, 25901680, 26344197, 29143818, 33479117]; RPL9P8 (IntAct/BioGRID) [PMID 22939629, 25901680, 26344197, 29143818, 33479117]; RPLP0 (BioGRID) [PMID 26344197, 35831314]; RPLP0P6 (BioGRID) [PMID 22939629]; RPLP1 (BioGRID) [PMID 26344197]; RPLP2 (BioGRID) [PMID 26344197, 35831314]; RPS10 (IntAct/BioGRID) [PMID 22939629, 25901680, 26344197, 29143818]; RPS11 (IntAct/BioGRID) [PMID 25901680, 26344197, 29143818]; RPS12 (IntAct/BioGRID) [PMID 26344197, 29143818]; RPS13 (IntAct/BioGRID) [PMID 22939629, 25901680, 26344197, 29143818]; RPS14 (IntAct/BioGRID) [PMID 25901680, 26344197, 29143818]; RPS15 (IntAct/BioGRID) [PMID 25901680, 26344197, 29143818]; RPS15A (IntAct/BioGRID) [PMID 22939629, 25901680, 26344197, 29143818]; RPS16 (IntAct/BioGRID) [PMID 22939629, 25901680, 26344197, 29143818, 35271311]; RPS17 (IntAct/BioGRID) [PMID 22939629, 25901680, 29143818]; RPS18 (IntAct/BioGRID) [PMID 25901680, 26344197, 29143818]; RPS19 (IntAct/BioGRID) [PMID 25901680, 26344197, 29143818]; RPS2 (IntAct/BioGRID) [PMID 22939629, 25901680, 26344197, 29143818]; RPS20 (IntAct/BioGRID) [PMID 25901680, 26344197, 29143818]; RPS21 (IntAct/BioGRID) [PMID 22939629, 25901680, 29143818]; RPS23 (IntAct/BioGRID) [PMID 22939629, 25901680, 26344197, 29143818]; RPS24 (IntAct/BioGRID) [PMID 22939629, 25901680, 29143818].
RPL27 interacts with RPS25 (IntAct/BioGRID) [PMID 25901680, 26344197, 29143818]; RPS26 (IntAct/BioGRID) [PMID 22939629, 25901680, 26344197, 29143818]; RPS27 (IntAct/BioGRID) [PMID 25901680, 26344197, 29143818]; RPS27A (IntAct) [PMID 25901680, 29143818]; RPS28 (IntAct) [PMID 25901680, 29143818]; RPS29 (IntAct/BioGRID) [PMID 22939629, 25901680, 29143818]; RPS3 (IntAct/BioGRID) [PMID 25901680, 26344197, 29143818]; RPS3A (IntAct/BioGRID) [PMID 22939629, 25901680, 26344197, 29143818, 33961781]; RPS4X (IntAct/BioGRID) [PMID 22939629, 25901680, 26344197, 29143818]; RPS5 (IntAct/BioGRID) [PMID 25901680, 26344197, 29143818]; RPS6 (IntAct/BioGRID) [PMID 25901680, 26344197, 29143818]; RPS6KB2 (BioGRID) [PMID 30320934]; RPS7 (IntAct/BioGRID) [PMID 25901680, 26344197, 29143818]; RPS8 (IntAct/BioGRID) [PMID 22939629, 25901680, 26344197, 29143818]; RPS9 (IntAct/BioGRID) [PMID 22939629, 25901680, 26344197, 29143818]; RPSA (IntAct/BioGRID) [PMID 22939629, 25901680, 26344197, 29143818]; RRP1B (IntAct) [PMID 20926688]; RRS1 (IntAct/BioGRID) [PMID 28514442]; RTCB (BioGRID) [PMID 22863883]; SART3 (IntAct/BioGRID) [PMID 28514442]; SEC61B (BioGRID) [PMID 35271311]; SEPTIN11 (IntAct/BioGRID) [PMID 30021884]; SLC25A3 (BioGRID) [PMID 22939629]; SLTM (BioGRID) [PMID 35831314]; SMYD3 (IntAct/BioGRID) [PMID 24981860].
RPL27 interacts with SNAI1 (BioGRID) [PMID 29331416]; SNIP1 (BioGRID) [PMID 30404004]; SNRNP70 (BioGRID) [PMID 29802200]; SOAT1 (IntAct/BioGRID) [PMID 29128334]; SOX2 (BioGRID) [PMID 21280222]; SPANXN2 (BioGRID) [PMID 32296183]; SPDL1 (BioGRID) [PMID 30258100]; SPRTN (BioGRID) [PMID 33567341]; SRP19 (BioGRID) [PMID 35271311]; SRP68 (BioGRID) [PMID 35271311]; SRP72 (BioGRID) [PMID 35271311]; SRP9 (BioGRID) [PMID 35271311]; SSB (BioGRID) [PMID 35271311]; STAM2 (IntAct) [PMID 31585087]; STAU1 (BioGRID) [PMID 30948266]; STIP1 (BioGRID) [PMID 33239621]; TAF1 (BIND) [PMID 12808131]; TAGLN (IntAct) [PMID 32774160]; TFCP2 (BioGRID) [PMID 31501420]; TIPARP (BioGRID) [PMID 35439318]; TMEM115 (BioGRID) [PMID 35831314]; TMPO (BioGRID) [PMID 28902428]; TNF (BioGRID) [PMID 27545878]; TNS3 (IntAct) [PMID 31585087]; TOP2A (BioGRID) [PMID 35271311].
RPL27 interacts with TP53 (BioGRID) [PMID 23443559, 25144556]; TPT1 (BioGRID) [PMID 35271311]; TRIM25 (BioGRID) [PMID 29117863]; TRIM31 (BioGRID) [PMID 34650049]; TRIM37 (BioGRID) [PMID 33194618]; TRIM67 (BioGRID) [PMID 36215168]; TRPM7 (IntAct/BioGRID) [PMID 30021884]; TUBGCP4 (BioGRID) [PMID 23443559]; UBA52 (IntAct) [PMID 25901680, 29143818, 33479117]; UBE2L6 (BioGRID) [PMID 27684187]; UBE2O (BioGRID) [PMID 36273042]; UBL4A (BioGRID) [PMID 23246001]; UFL1 (BioGRID) [PMID 32807901]; VDAC1 (IntAct/BioGRID) [PMID 29128334]; VRK1 (BioGRID) [PMID 28927264]; WWP2 (BioGRID) [PMID 31048545]; XPC (IntAct) [PMID 34591642]; YAP1 (BioGRID) [PMID 27684187, 31501420]; YIPF4 (BioGRID) [PMID 35831314]; YWHAH (IntAct/BioGRID) [PMID 36931259]; ZBTB1 (BioGRID) [PMID 24657165]; ZBTB7A (BioGRID) [PMID 26446488]; ZC3H18 (IntAct/BioGRID) [PMID 29298432]; ZNF346 (BioGRID) [PMID 33961781]; ZNF48 (BioGRID) [PMID 33961781].
RPL27 interacts with ZNF579 (BioGRID) [PMID 35831314]; ZRANB1 (BioGRID) [PMID 35944360].
RPL27 is in a complex with ACTA2 (CORUM) [PMID 12777385]; ACTG2 (CORUM) [PMID 12777385]; BRIX1 (CORUM) [PMID 12777385]; DDX21 (CORUM) [PMID 12777385]; DHX9 (CORUM) [PMID 12777385]; DICER1 (CORUM) [PMID 17507929]; EBNA1BP2 (CORUM) [PMID 12777385]; EEF1A1 (CORUM) [PMID 12777385]; EEF2 (CORUM) [PMID 12777385]; EIF6 (CORUM) [PMID 17507929]; FAU (CORUM) [PMID 14681386]; FBL (CORUM) [PMID 12777385]; GNL3 (CORUM) [PMID 12777385]; H1-10 (CORUM) [PMID 12777385]; H1-3 (CORUM) [PMID 12777385]; H2BC14 (CORUM) [PMID 12777385]; HNRNPA1 (CORUM) [PMID 12777385]; HNRNPM (CORUM) [PMID 12777385]; HNRNPU (CORUM) [PMID 12777385]; IGF2BP1 (CORUM) [PMID 12777385]; ILF2 (CORUM) [PMID 12777385]; ILF3 (CORUM) [PMID 12777385]; LUC7L2 (CORUM) [PMID 12777385]; LYAR (CORUM) [PMID 12777385]; MOV10 (CORUM) [PMID 17507929].
RPL27 is in a complex with MYBBP1A (CORUM) [PMID 12777385]; NAP1L1 (CORUM) [PMID 12777385]; NCL (CORUM) [PMID 12777385]; NOLC1 (CORUM) [PMID 12777385]; NOP56 (CORUM) [PMID 12777385]; NOP58 (CORUM) [PMID 12777385]; NPM1 (CORUM) [PMID 12777385]; PWP1 (CORUM) [PMID 12777385]; RBM28 (CORUM) [PMID 12777385]; RNA28S5 (IntAct) [PMID 14681455, 25901680, 26684695, 30075139, 34081545, 36517592]; RNA5-8S5 (IntAct) [PMID 14681455, 25901680, 26684695, 30075139, 34081545, 36517592]; RNA5S17 (IntAct) [PMID 14681455, 25901680, 26684695, 30075139, 34081545, 36517592]; RPL10 (IntAct/CORUM) [PMID 12777385, 14681386, 14681455, 25901680, 26684695, 30075139 and 2 more]; RPL10A (IntAct/CORUM) [PMID 12777385, 14681386, 14681455, 17507929, 25901680, 26684695 and 3 more]; RPL10L (IntAct) [PMID 14681455, 25901680, 30075139]; RPL11 (IntAct/CORUM) [PMID 12777385, 14681386, 14681455, 17507929, 25901680, 26684695 and 3 more]; RPL12 (IntAct/CORUM) [PMID 12777385, 14681386, 14681455, 17507929, 25901680, 26684695 and 3 more]; RPL13 (IntAct/CORUM) [PMID 12777385, 14681386, 14681455, 17507929, 25901680, 26684695 and 3 more]; RPL13A (IntAct/CORUM) [PMID 12777385, 14681386, 14681455, 25901680, 26684695, 30075139 and 2 more]; RPL14 (IntAct/CORUM) [PMID 12777385, 14681386, 14681455, 17507929, 25901680, 26684695 and 3 more]; RPL15 (IntAct/CORUM) [PMID 12777385, 14681386, 14681455, 17507929, 25901680, 26684695 and 3 more]; RPL17 (IntAct/CORUM) [PMID 12777385, 14681386, 14681455, 25901680, 26684695, 30075139 and 2 more]; RPL18 (IntAct/CORUM) [PMID 12777385, 14681386, 14681455, 25901680, 26684695, 30075139 and 2 more]; RPL18A (IntAct/CORUM) [PMID 12777385, 14681386, 14681455, 17507929, 25901680, 26684695 and 3 more]; RPL19 (IntAct/CORUM) [PMID 12777385, 14681386, 14681455, 17507929, 25901680, 26684695 and 3 more].
RPL27 is in a complex with RPL21 (IntAct/CORUM) [PMID 12777385, 14681386, 14681455, 17507929, 25901680, 26684695 and 3 more]; RPL22 (CORUM) [PMID 12777385, 14681386]; RPL23 (IntAct/CORUM) [PMID 12777385, 14681386, 14681455, 25901680, 26684695, 30075139 and 2 more]; RPL23A (IntAct/CORUM) [PMID 12777385, 14681386, 14681455, 25901680, 26684695, 30075139 and 2 more]; RPL24 (IntAct/CORUM) [PMID 12777385, 14681386, 14681455, 25901680, 26684695, 30075139 and 2 more]; RPL26 (CORUM) [PMID 12777385, 14681386]; RPL27A (IntAct/CORUM) [PMID 12777385, 14681386, 14681455, 25901680, 26684695, 30075139 and 2 more]; RPL28 (IntAct/CORUM) [PMID 12777385, 14681386, 14681455, 17507929, 25901680, 26684695 and 3 more]; RPL29 (IntAct/CORUM) [PMID 12777385, 14681386, 14681455, 25901680, 26684695, 30075139 and 2 more]; RPL3 (IntAct/CORUM) [PMID 12777385, 14681386, 14681455, 25901680, 30075139]; RPL30 (IntAct/CORUM) [PMID 12777385, 14681386, 14681455, 17507929, 25901680, 26684695 and 3 more]; RPL31 (IntAct/CORUM) [PMID 12777385, 14681386, 14681455, 25901680, 26684695, 30075139 and 2 more]; RPL32 (IntAct/CORUM) [PMID 12777385, 14681386, 14681455, 17507929, 25901680, 26684695 and 3 more]; RPL34 (IntAct/CORUM) [PMID 14681386, 14681455, 17507929, 25901680, 26684695, 30075139 and 2 more]; RPL35 (IntAct/CORUM) [PMID 12777385, 14681386, 14681455, 25901680, 26684695, 30075139 and 2 more]; RPL35A (IntAct/CORUM) [PMID 12777385, 14681386, 14681455, 17507929, 25901680, 26684695 and 3 more]; RPL36 (IntAct/CORUM) [PMID 12777385, 14681386, 14681455, 17507929, 25901680, 26684695 and 3 more]; RPL36A (IntAct/CORUM) [PMID 12777385, 14681386, 14681455, 25901680, 26684695, 30075139 and 2 more]; RPL37 (IntAct/CORUM) [PMID 14681386, 14681455, 25901680, 26684695, 30075139, 34081545 and 1 more]; RPL37A (IntAct/CORUM) [PMID 12777385, 14681386, 14681455, 17507929, 25901680, 26684695 and 3 more]; RPL38 (IntAct/CORUM) [PMID 14681386, 14681455, 25901680, 26684695, 30075139, 34081545 and 1 more]; RPL39 (IntAct/CORUM) [PMID 12777385, 14681386, 14681455, 25901680, 26684695, 30075139 and 2 more]; RPL39L (IntAct) [PMID 14681455, 25901680, 30075139]; RPL3L (IntAct) [PMID 14681455, 25901680, 26684695, 30075139, 34081545, 36517592]; RPL4 (IntAct/CORUM) [PMID 12777385, 14681386, 14681455, 25901680, 26684695, 30075139 and 2 more].
RPL27 is in a complex with RPL41 (IntAct/CORUM) [PMID 14681386, 14681455, 25901680, 26684695, 30075139, 34081545 and 1 more]; RPL5 (IntAct/CORUM) [PMID 12777385, 14681386, 14681455, 25901680, 26684695, 30075139 and 2 more]; RPL6 (IntAct/CORUM) [PMID 12777385, 14681386, 14681455, 25901680, 26684695, 30075139 and 2 more]; RPL7 (IntAct/CORUM) [PMID 12777385, 14681386, 14681455, 17507929, 25901680, 26684695 and 3 more]; RPL7A (IntAct/CORUM) [PMID 12777385, 14681386, 14681455, 17507929, 25901680, 26684695 and 3 more]; RPL8 (IntAct/CORUM) [PMID 12777385, 14681386, 14681455, 25901680, 26684695, 30075139 and 2 more]; RPL9 (IntAct/CORUM) [PMID 12777385, 14681386, 14681455, 25901680, 26684695, 30075139 and 2 more]; RPL9P7 (IntAct/CORUM) [PMID 12777385, 14681386, 14681455, 25901680, 26684695, 30075139 and 2 more]; RPL9P8 (IntAct/CORUM) [PMID 12777385, 14681386, 14681455, 25901680, 26684695, 30075139 and 2 more]; RPLP0 (IntAct/CORUM) [PMID 12777385, 14681386, 14681455, 25901680, 26684695, 30075139 and 2 more]; RPLP1 (IntAct/CORUM) [PMID 12777385, 14681386, 14681455, 17507929, 25901680, 26684695 and 3 more]; RPLP2 (IntAct/CORUM) [PMID 12777385, 14681386, 14681455, 17507929, 25901680, 26684695 and 3 more]; RPS10 (CORUM) [PMID 14681386]; RPS11 (CORUM) [PMID 12777385, 14681386]; RPS12 (CORUM) [PMID 12777385, 14681386]; RPS13 (CORUM) [PMID 12777385, 14681386]; RPS14 (CORUM) [PMID 12777385, 14681386]; RPS15 (CORUM) [PMID 12777385, 14681386]; RPS15A (CORUM) [PMID 12777385, 14681386]; RPS16 (CORUM) [PMID 12777385, 14681386]; RPS17 (CORUM) [PMID 12777385, 14681386]; RPS18 (CORUM) [PMID 12777385, 14681386]; RPS19 (CORUM) [PMID 14681386]; RPS2 (CORUM) [PMID 12777385, 14681386]; RPS20 (CORUM) [PMID 14681386].
RPL27 is in a complex with RPS21 (CORUM) [PMID 14681386]; RPS23 (CORUM) [PMID 12777385, 14681386]; RPS24 (CORUM) [PMID 12777385, 14681386]; RPS25 (CORUM) [PMID 14681386]; RPS26 (CORUM) [PMID 14681386]; RPS27 (CORUM) [PMID 14681386]; RPS27A (CORUM) [PMID 14681386]; RPS28 (CORUM) [PMID 14681386]; RPS29 (CORUM) [PMID 12777385, 14681386]; RPS3 (CORUM) [PMID 14681386]; RPS3A (CORUM) [PMID 12777385, 14681386]; RPS4X (CORUM) [PMID 14681386]; RPS4Y1 (CORUM) [PMID 14681386]; RPS5 (CORUM) [PMID 14681386]; RPS6 (CORUM) [PMID 12777385, 14681386]; RPS7 (CORUM) [PMID 12777385, 14681386]; RPS8 (CORUM) [PMID 12777385, 14681386]; RPS9 (CORUM) [PMID 12777385, 14681386]; RPSA (CORUM) [PMID 14681386]; RSL1D1 (CORUM) [PMID 12777385]; RSL24D1 (CORUM) [PMID 17507929]; SCYL2 (CORUM) [PMID 12777385]; SLC25A5 (CORUM) [PMID 12777385]; SNU13 (CORUM) [PMID 12777385]; SRP14 (CORUM) [PMID 12777385].
RPL27 is in a complex with SRPK1 (CORUM) [PMID 12777385]; TCOF1 (CORUM) [PMID 12777385]; TOP1 (CORUM) [PMID 12777385]; TUBA1A (CORUM) [PMID 12777385]; TUBB1 (CORUM) [PMID 12777385]; TUFM (CORUM) [PMID 12777385]; U2AF1 (CORUM) [PMID 12777385]; U2AF2 (CORUM) [PMID 12777385]; UBA52 (IntAct/CORUM) [PMID 14681386, 14681455, 25901680, 26684695, 30075139, 34081545 and 1 more]; YBX1 (CORUM) [PMID 12777385].